Disease: lethal congenital contracture syndrome 7
Species: Rattus norvegicus
Database: Rat Genome Database disease ontology annotations
Description: A lethal congenital contracture syndrome characterized by congenital distal joint contractures, polyhydramnios, reduced fetal movements, and severe motor paralysis leading to death early in the neonatal period that has material basis in homozygous mutation in the CNTNAP1 gene on chromosome 17q21.
Identifier: DOID:0061263
Synonyms: LCCS7
Parent terms: is a lethal congenital contracture syndrome
Evidence codes: ISO sequence orthology

Genes annotated directly (1):
- Cntnap1 (contactin associated protein 1): ISO from OMIM; ISO from ClinVar PMID:24319099
